nitrosylation
Homo sapiens, Harmonizome dataset GeneRIF Biological Term Annotations

Set type: biological term
Association: gene-biological term associations from literature-supported statements describing functions of genes
Measurement: association by literature curation

Genes (12):
ATP2A2 CALR HDAC2 IDE ISG15 KCNJ2 KCNN4 PRKDC RIPK1 RYR1 SIRT1 TXN
